# Cux2 (cut-like homeobox 2)

Organism: Mus musculus
Source: DoRothEA, low-confidence levels D and E
Confidence scale: A (highest, curated) to E (lowest, predicted from motifs or co-expression)

Confidence E, positive mode of regulation (458):
A1bg, Aatf, Abcb8, Abcc5, Abcc8, Abcd4, Abi1, Ablim1, Acaa1a, Acaa1b, Acot10, Acot9, Acss3, Adam21, Adgrg7, Adig, Agtpbp1, Aip, Akap7, Alcam, Aldh1a1, Aldh1a7, Alox8, Ank2, Ap3m2,
Aplf, Apobec1, Arfgef1, Arhgap29, Arhgef28, Arid5b, Arrdc3, Atf1, Atmin, Atp10b, Atp11c, Atp2b4, Atp6v1h, AU021092, Axdnd1, BC004004, BC005537, Blcap, Bltp1, Bmal1, Bnip2, Bpifb1, Brca1, C8a, Ca1,
Camk2b, Cap2, Carf, Cav1, Cav2, Cbx5, Ccdc30, Ccl20, Ccl28, Ccnb3, Ccnl2, Ccny, Ccrl2, Cd36, Cd69, Cd84, Cdca5, Cdh26, Cdh9, Cdhr2, Cdk17, Cdk5r2, Cdk5rap1, Cebpg, Cecr2,
Celf3, Cep170, Cfap96, Cflar, Chrna2, Cntnap2, Coa4, Col23a1, Colq, Cpeb4, Cr2, Creb3l4, Crisp1, Crisp3, Crybb3, Cryl1, Ctnna2, Ctxn3, Cyfip2, Cyp20a1, Dcph1, Defb15, Defb22, Defb34, Degs2,
Depdc1b, Deptor, Dhrs9, Dip2b, Dnajc5b, Dnd1, Dnm3, Dock4, Dpys, Efcab12, Egfr, Eml5, Esf1, Esrrb, Etl4, Etv4, Exoc4, Ezh1, Fads1, Fam13c, Fam163a, Fam171b, Fam174b, Fam193a, Fam217b,
Fancl, Fastkd1, Fbxo11, Fbxw4, Fbxw7, Fcrl2, Fcrl5, Fhip2b, Fn3k, Fnbp4, Fndc7, Foxa1, Foxp2, Frmd3, Gabra3, Gal, Gcg, Gk5, Gldc, Gmds, Gnb5, Gng3, Gnmt, Gpbp1, Grin1,
H2-Eb2, H2bc21, H3c15, Hcn4, Heatr4, Hectd4, Hey1, Hk2, Hkdc1, Hmgn1, Homer2, Hoxb7, Hrg, Hs6st3, Ibtk, Ica1, Idi2, Ifnlr1, Ikzf2, Il22, Il22b, Il2ra, Il31ra, Il34, Ilf3,
Ina, Itih1, Itpr1, Jade1, Jagn1, Kansl3, Kbtbd12, Kcnab2, Kcnc2, Kcnh6, Kcnq2, Kif14, Kif1a, Kif21a, Kifap3, Klhl25, Klhl3, Klk1, Klk1b1, Klk1b11, Klk1b16, Klk1b21, Klk1b22, Klk1b24, Klk1b26,
Klk1b27, Klk1b3, Klk1b4, Klk1b5, Klk1b8, Klk1b9, Klrk1, Krt26, Krtap1-5, Laptm4b, Ldah, Lhx2, Lin28b, Lingo2, Lpo, Lrrtm3, Lsm6, Ly86, Lyzl4, Lztfl1, M1ap, Magohb, Map7, Marchf7, Mast3,
Mbd3l2, Meioc, Mgat5b, Mia2, Mid1, Mindy4, Mns1, Mogat1, Mon1b, Mrpl41, Mrpl42, Mrtfb, Ms4a12, Mtap, Mvb12b, Myd88, Myh13, Myzap, Nabp1, Ncoa1, Nefl, Neto2, Nf1, Nhlh2, Nln,
Nlrp4a, Nlrp4b, Nlrp4c, Nlrp4e, Nlrp4f, Nmbr, Nmd3, Nol11, Nol4, Nomo1, Npas1, Nphp4, Nrcam, Ntan1, Or10v1, Or13d1, Or2at4, Or2t1, Or2t44, Or5ap2, Or6k2, Or8k22, Or8k24, Or8k25, Or8k27,
Or8k28, Or8k3, Or8k30, Or8k31, Or8k32, Or8k33, Or8k35, Or8k37, Or8k38, Or8k39, Or8k3b, Or8k40, Or8k41, Osbpl10, Otogl, Oxtr, P2ry10, Pacsin1, Parg, Parp11, Paxx, Pcdh11x, Pcdhb3, Pcdhga7, Pclo,
Pcnx1, Pcnx4, Pde4d, Pdgfc, Per1, Pet117, Pfdn5, Pgap4, Phactr3, Phldb2, Pik3c2a, Pkd1l3, Pkhd1, Pla2g7, Plekha5, Plekha7, Plin5, Pm20d2, Pnpla7, Polr3a, Ppm1h, Ppm1n, Ppp1r3d, Ppp1r8, Prdm13,
Prep, Prex1, Prkd3, Psd3, Ptpdc1, Ptprc, Ptprt, Pum3, R3hdm2, Rab3b, Ralgapa2, Ralgapb, Rbfox2, Rbpms, Rcan1, Rccd1, Rfc3, Rhpn2, Rnase9, Rnaseh2c, Rnf138, Rnf138rt1, Rnf212, Rnf44, Rpl38,
Rps3a1, Rspo2, Samd9l, Scin, Sclt1, Sdha, Sec16b, Sgip1, Sh3bp1, Sh3rf2, Shd, Shprh, Sirt7, Slc12a6, Slc1a3, Slc22a21, Slc22a5, Slc24a2, Slc25a46, Slc2a2, Slc30a10, Slc35g3, Slc44a1, Slc44a5, Slc5a8,
Slc6a9, Slc9a2, Smarca5, Smc4, Smc6, Smg1, Smim13, Smndc1, Sorcs3, Sox5, Spag6l, Spag9, Spast, Spata16, Spdef, Spic, Spp2, Sptbn1, Srr, Stx1b, Sult1c1, Supt20, Svep1, Tada1, Taf4,
Tbc1d32, Tbc1d5, Tbrg1, Tcta, Tdp1, Tesmin, Tfec, Tfpi, Timd4, Tjap1, Tmco5a, Tmed6, Tmem125, Tmem178b, Tmem214, Tmem218, Tmem231, Tmem263, Tmprss11d, Tnfaip3, Tnip3, Tnks, Trim43a, Trim43b, Trim43c,
Trip11, Tspoap1, Ttll1, Ttpal, Twf1, Uba2, Ubac1, Ugt2a1, Umps, Unc5d, Upf3b, Usp3, Usp43, Usp45, Vcp, Vegfd, Vnn3, Vps13a, Vwa3b, Wdr74, Wnk1, Wwc2, Zfhx2, Zfp14, Zfp266,
Zfp280d, Zfp687, Zfp74, Zfp78, Zfp956, Zfy1, Zfy2, Zglp1
